Organism: Mus musculus
Source: PTMsigDB
Category: disease-associated sites curated by PhosphoSitePlus

Proteins with sites that go up (4):
- Oxsr1 (oxidative-stress responsive 1): T185 up; PMID 26069258
- Stk4 (serine/threonine kinase 4): Y433 up; PMID 26721416
- Stk39 (serine/threonine kinase 39): T236 up; PMID 26069258
- Slc12a2 (solute carrier family 12, member 2): T205 up; T196 up; T200 up; PMID 26069258

Proteins with sites that go down (1):
- Slc12a5 (solute carrier family 12, member 5): S940 down; PMID 25546454

Signature: stroke
